GO0001763 morphogenesis of a branching structure
Homo sapiens, miEAA, miRWalk GO mature

microRNAs (11):
hsa-miR-1-3p, hsa-miR-181c-5p, hsa-miR-181a-5p, hsa-miR-21-5p, hsa-miR-146a-5p, hsa-miR-106b-5p, hsa-miR-18a-3p, hsa-miR-34b-3p, hsa-miR-10a-5p, hsa-miR-34c-5p, hsa-miR-26a-5p
